# absent diencephalon

Organism: Mus musculus
Source: Mouse Genome Informatics, Mammalian Phenotype annotations of single-gene genotypes

absence or loss of the paired caudal parts of the prosencephalon from which the thalamus, hypothalamus, epithalamus and subthalamus are derived; these regions regulate autonomic, visceral and endocrine function, and process information directed to the cerebral cortex

Genes whose perturbation gives this phenotype (5):
- Cnbp (cellular nucleic acid binding protein): Cnbp<m1Hrb>/Cnbp<m1Hrb> PMID:12588852
- Dkk1 (dickkopf WNT signaling pathway inhibitor 1): Dkk1<tm1Lmgd>/Dkk1<tm1Lmgd> PMID:11702953
- Otx2 (orthodenticle homeobox 2): Otx2<tm1Sia>/Otx2<tm4Sia> PMID:11820816; Otx2<tm1Sia>/Otx2<tm5Sia> PMID:15201224
- Shh (sonic hedgehog signaling molecule): Shh<tm1Chg>/Shh<tm1Chg> PMID:8837770
- Ssbp3 (single-stranded DNA binding protein 3): Ssbp3<Tg(SOD1)1Hssk>/Ssbp3<Tg(SOD1)1Hssk> PMID:15857913

Identifier: MP:0012517
Synonyms: absent betweenbrain; absent interbrain; absent thalamencephalon
Parent terms: is a abnormal diencephalon morphology
